bone growth
Mus musculus, miEAA, miRPathDB GO Biological process mature

microRNAs (2):
- mmu-miR-133a-3p
- mmu-miR-133b-3p
